Gene set: PMC3488236-supp Gks789 nar-02597-c-2011-File013.pdf-44-DNMT1 DNMT1
Species: Homo sapiens
Database: Enrichr library Rummagene transcription factors
Study: PMC3488236
Set type: gene sets mined from supplementary tables of open-access papers
Resource: https://rummagene.com/

Genes (21):
FOXP1, CIITA, NANOGP8, NANOG, IL4, IL13, DKK1, NANOGP1, ARHGAP24, RASSF1, BMPR1B, HOXD13, IFNG, PTEN, WNT3A, DNMT3A, PAX3, BMP2, RUNX3, MRPL28, DNMT3B
